# androgen signaling pathway

Organism: Homo sapiens
Source: Rat Genome Database Pathway Ontology annotations
Evidence codes: ISO sequence orthology; TAS traceable author statement

Androgens are C19 steroids that constitutes the male sex hormones. They are also the precursors of female sex hormones, the estrogens. Testosterone and its more potent metabolite, dihydrotestosterone bind to androgen receptors to then translocate to the nucleus and activate the transcription of target genes. Many regulators, both activators and repressors, have been identified. Upregulation of receptor activity has been implicated in prostate cancer.

Genes annotated directly (17):
- NCOA2 (nuclear receptor coactivator 2): TAS PMID:17163421
- DNAJA2 (DnaJ heat shock protein family (Hsp40) member A2): TAS PMID:16356826
- STIP1 (stress induced phosphoprotein 1): TAS PMID:16356826
- CREBBP (CREB binding lysine acetyltransferase): TAS PMID:17163421
- NCOA1 (nuclear receptor coactivator 1): TAS PMID:17163421
- NCOA3 (nuclear receptor coactivator 3): TAS PMID:17163421
- CARM1 (coactivator associated arginine methyltransferase 1): TAS PMID:17163421
- PIAS2 (protein inhibitor of activated STAT 2): ISO PMID:9920921
- EP300 (EP300 lysine acetyltransferase): TAS PMID:17163421
- NCOR1 (nuclear receptor corepressor 1): TAS PMID:17163421
- AR (androgen receptor): TAS PMID:16356826
- NCOR2 (nuclear receptor corepressor 2): TAS PMID:17163421
- HSPA8 (heat shock protein family A (Hsp70) member 8): TAS PMID:16356826
- ST13 (ST13 Hsp70 interacting protein): TAS PMID:16356826
- PRMT1 (protein arginine methyltransferase 1): TAS PMID:17163421
- HSP90AB1 (heat shock protein 90 alpha family class B member 1): TAS PMID:16356826
- HSP90AA1 (heat shock protein 90 alpha family class A member 1): TAS PMID:16356826

Identifier: PW:0000564
Parent terms: is a sex steroids signaling pathway; is a transcription factor mediated signaling pathway; is a transcription pathway via transcription factor mediated signaling
Child terms with annotated genes: altered androgen signaling pathway (3)
